# PKNOX1 (PBX/knotted 1 homeobox 1)

Organism: Homo sapiens
Source: ChEA3 tissue library, all tissues
Content: genes co-expressed with the factor in samples of this tissue

Co-expressed genes (300):
TCF23 CTC-281F24.3 ZBTB8B RP11-12A20.7 RP11-307A17.2 AC156455.2 FAM180B MCF2L2 SAG TFAP4 PPP5D1P RP5-1000K24.2 CFAP74 ZNF793 TAC4 GRAMD4P3 RP11-153M7.3 SLC9A4 C2orf92 CFAP97D1 CTD-2521M24.4 USHBP1 TMEM52B CA5A KCNG4
TSLIG3C C5AR2 AP006285.1 AP006285.2 ZNF99 RP3-499B10.3 ZBTB8A ZNF850 HCAR1 ASB18 RP5-961K14.2 AP4S1 RP11-286N22.8 TRIM73 C2orf81 RP11-15G8.1 OLA1P3 HERC2P5 YWHAQP5 PKD1L2 HERC2P8 CEACAM22P AC000367.1 RPS6P20 HINFP
FOXL2NB PCDHB1 XPNPEP3 AC008565.1 RP11-648O15.1 CATSPERB FBXO27 RPS6KA5 OPA3 P2RX5-TAX1BP3 SLC25A16 CCDC122 ZNF713 FAM221A TMEM213 RP11-1348G14.1 LHFPL5 GABPB2 PGM5P2 OLA1P2 SLC4A5 ZNF70 STRC ADAMTSL3 PDE6A
SLC35E3 GNRHR2 HTN1 AC005176.2 CYSLTR1 PRR19 WNT9B UBXN2A ZNF785 CMB9-22P13.1 MIXL1 ALG14 ZNF843 SHISAL2A PCDHA4 IRAK1BP1 ZNF674 AC009967.3 TMEM212 MTFMT XKR9 ZNF665 SMIM31 SLC19A4P CRX
ATP1A4 HYPK LRMDA PRKN ZNF726 CNR2 RD3 CFAP92 ZKSCAN3 LRRC74B ZNF556 MORN3 AC110926.4 FBXO48 OPRD1 CATSPERG RP11-402K9.1 ANKLE1 PTGES3L FUT2BP C4orf36 TMEM116 MDS2 MPV17L RP11-74M13.4
RP11-551L14.4 IGHVII-30-43 LRRC57 LYRM7 AC073065.3 FAM228B POLN AL354828.2 MANSC1 VENTXP4 RP11-111M22.2 RP11-586D19.1 ZNF26 CATSPER2 C15orf40 ZNF774 SLC36A2 ZNF716 ZNF382 ZNF829 CCDC30 PRSS27 TMEM105 INGX NCMAP
RP11-473P24.2 DMC1 MOGAT3 ACBD7 PCDHGA8 GTF2IRD2 KIR3DX1 CEP112 SEC14L6 CCDC150 PLA2G4C BCAS4 PDZD7 PAAF1 FTO CRPPA HMGB1P8 LETM2 KLC3 ZNF8 ETFBKMT MTND4P30 NUGGC TMEM78 ZBTB3
STOML1 RILPL1 SCLY DNAJC24 PCDHA9 FAM177A1 DAND5 TAF8 SENP7 LRRC36 CRYBB2P1 FAM227A ZGRF1 PTCHD1 RP11-266L9.1 RPLP0P2 TMPRSS11BNL GSTT4 ZBTB25 CERS5 RGPD5 F2RL3 EFCAB12 ZNF347 GLB1L3
SPINK9 TMEM266 METTL2B NOTO ZNF383 OR7D2 GTF2IP7 CHRNA7 LRTOMT HMGN2P46 TRAPPC2 SCRG1 EFCAB11 SERF1A RP11-339B9.1 UNGP1 OPRM1 SHISA9 CA5B KCNV1 RP11-455G16.1 ZNF587 ZNF891 GPR137C VWA5B1
ZNF835 CATIP KCNJ5 ZNF527 SPATA6L MAP3K15 RP11-44D5.1 TCAF2 SPMIP5 ARHGAP28 NPFFR1 LINC02898 RP11-44F14.1 AP005901.1 AMD1P4 ZNF283 CCNB3P1 LRTM1 RP11-2I17.1 METTL21A WTIP RP11-229P13.2 AC005281.1 PDE4C IZUMO2
AGO3 PABIR3 TSLIG1 CYB5R5 KLHL33 ACKR2 IDO2 TLCD2 ADGRD2 HRH4 ZNF570 FAAP24 RP11-1016B18.1 RPP14 ASB3 TTC7B SPRYD4 FAM76A AL645728.1 CFAP221 PGBD4 SPATA2P1 RP3-393P12.1 EFCAB3 TERB1
RAD51D RP1-130L23.1 HYKK DDX50P1 C12orf76 NOS1 CYP3A43 ZNF568 CLN3 KIAA2012 GYG2P1 TCTN2 ODF2L ZNF442 LDHBP1 KIF6 RP11-583F2.1 HAP1 SLC26A8 RPL21P135 RPAIN RP11-809N15.3 AC111200.2 WDPCP ZYG11A
